Organism: Mus musculus
Source: Enrichr library JASPAR PWM Mouse 2025
Set type: genes with a predicted binding motif of a transcription factor near the promoter
Resource: https://jaspar.elixir.no/

Genes (2500):
Gimap7, Nfkbia, Plcd3, Casp7, Spmip7, Paqr3, Gltp, H2BC5, Ddx41, Kidins220, Ampd3, Slc33a1, Cadps2, Sbk1, Gpr17, Polr2g, Rbp7, Zbtb48, Tmcc2, Rundc1, DNAH7, Bsnd, Usf2, Oxld1, Snrpd2, Abhd17a,
Zc3hav1l, Nrn1l, Erc2, Trim5, Nrsn2, Dtd1, Rnf186, Shmt1, Cltb, Tex13b, Auh, Sned1, Pthlh, Noa1, Coq10b, Asah1, Mien1, Usp50, Asb6, Egln3, Ttpal, Pole2, Ddit3, Tfeb, Zmat4,
Wwc1, Eps8l3, Psapl1, Jakmip3, Ism2, SLC25A52, Klhdc2, Rbp4, Rprm, Ooep, Cyp8b1, Kcnc2, Ndel1, Fzr1, Daglb, Fancd2, Il4ra, Wnt9b, Fezf1, Tmem54, Klc3, Slc6a4, Zcchc9, Gak, Syt12,
PPP1R2B, Ablim1, Slc13a3, Dnm2, Rin2, Pex11b, Rora, Cers6, Sec31b, Ngfr, Syngap1, Zmat1, Dnmt3b, Dll3, Polrmt, Ccdc9b, Txnrd2, Chmp7, Lcn12, AU040320, Vsir, OR5P2, KRTAP5-11, Vezt, Rxfp4,
Rab7, Thbs2, Csf2ra, Ppp1r12a, Hapstr2, Slc25a47, Trmt6, Tmem234, Boc, Fkbp1b, Ca3, Sowahd, Nav3, Ccdc201, Incenp, Tmem209, Aff2, Fyco1, Kif26a, Crtap, Grin3b, Rgmb, Eif5a2, Scrib, Metrn,
Pcnx4, Tmem266, Il11ra1, Galr1, Paxip1, Fastk, Galp, Lrrc8b, Ngf, H2ac4, Styx, Mmaa, Krt76, Itih2, Pgk2, Inka1, Sf3a3, Prr5, Pip4k2a, Zbtb7b, Tcn2, Chrdl1, Manba, Slc5a8, Cacna2d4,
Pgap3, Anapc10, Prrt1b, Spsb1, Fbxo41, Ccdc134, SPDYE21, Ppargc1b, Lif, Il15, Zfp511, Ahnak2, Cdr2l, Msantd5, Etv2, Fzd5, Krt2, Kctd8, Ago1, Tada2a, Cfap36, Crygc, Cebpd, Mgmt, Serpinb6a,
Ogg1, Ccdc120, Mx1, KRTAP4-5, Caap1, Chtf18, Fzd10, Slc7a9, Cracr2a, Lefty1, P3r3urf, Tnip1, Atp5pf, Tecpr2, Ifnl2, Zfp574, Snx16, OR56B4, Slc2a13, Krtap11-1, Cebpb, Dennd1b, Itpr3, Spdef, Ckb,
Rexo2, Mafb, Kcne5, Zcchc2, Trim42, Krt80, Serinc3, Gabbr2, Casp6, Ctso, Gtpbp2, Rhob, Ddx4, Rab3gap1, Cst3, Rapgef3, Cimip2b, Ece1, Mtmr3, Fam131a, Tmem245, St6galnac3, Eddm13, Fibcd1, Camk2g,
Abi2, Gpr155, Alyref, Nudt11, Morn2, Gp5, Prrg3, S100pbp, PNMA6F, Coq8b, Kank4, Tmem88, Stk25, Pir, Eif4g2, Chd1l, Tulp1, Cavin1, Cox6c, Sack1b, Kctd21, Birc5, Shmt2, Tbx4, Lrrc55,
Apol6, FAM236B, Prtg, Foxo3, Tceal6, Irak3, Slc27a4, SFTPA2, Il17b, Gsdmc, Slc16a9, Pck1, B4galt2, Catspere1, Fitm1, Fbxo6, Snx24, Tango2, Foxred2, Micall2, Plk2, Rbfa, Capn15, Lats2, BTN3A1,
Ccl28, Mis18a, Il9, Hspa12b, P4hb, Des, Lmo1, Abcc8, Chml, Samd11, Drap1, Rprd2, Ergic1, B4galt1, Pagr1a, Sos1, Fchsd1, Sanbr, Gfi1, Dync2i1, Nif3l1, Creb1, Klrc1, Slc1a4, E4f1,
Arc, Cgn, Nalf2, Nog, S100a6, Bphl, Poglut1, Rnf38, Hcst, Fxr2, Cmtm5, Slc46a1, Abcc9, Fbxl6, Palm3, Mrps34, Armh3, Gde1, Irf8, Herc6, Or51f1, Sox5, Cd300lf, Tlr5, Pabir1,
Crocc2, Cpxm2, Pcsk4, Rnf144a, Cc2d2a, Gcm2, Txn2, OR2AJ1, Map7d1, Sgpp2, Rad21, Tspear, Eme2, Hand1, Vav1, Nkx2-2, Stra8, Dok7, Crim1, Trabd, Comt, Zc3h14, Large1, Slc25a34, Tram1,
Cxxc1, Scaf8, Slc45a4, Atp11a, Thsd7b, Golm2, Rprml, Tpsb2, Gabpb1, Gpr137, Kcnip1, Thy1, Gabra2, Vac14, Map2k5, Tuba8, Usp20, Septin8, DDTL, Prph2, Plekho2, Degs1, Mycn, Gna13, Or4d2,
Pdcd2, Tmem214, Phc3, Pole, Hspb7, Nucb2, Tbx20, Evx2, Tmtc1, H4C15, Glp1r, Brsk2, Cox19, Csrnp2, Teddm1a, L3mbtl1, Tgfb1, Noto, Entrep1, Pnma8c, Wnt5a, Ifna7, Sergef, Chrnb3, Rrad,
Rab6b, Tmem179, Dtx1, Creb3l3, Omp, Tektip1, Zfp24, Kcnj12, Pax3, Igfbp5, Rspo3, Atraid, Tbc1d16, Atg4a, Fam167b, Uchl5, Tnfsf12, Mefv, Gadd45a, Gprc5b, Fbxo31, Hhip, Ctu2, Map2k1, Chlsn,
Prmt8, Ccm2, Cabp7, Pdpk1, ZNF34, Tubgcp5, Iqck, Dlgap3, Zkscan17, Pom121, C1qtnf1, App, Lrrc7, Ift56, Chst11, Spint2, Ptcra, Plp2, DCAF8L1, Kmt5b, Ncbp1, Gsx2, Ddi2, Moxd1, Tnfrsf1a,
Nptx1, Tpmt, Greb1l, Tshz3, Setbp1, Mrpl48, Ier2, Krt33a, Atat1, Lage3, Slc75a1, Skil, Cfap99, Kcnj2, Pus3, TAS2R10, Rimbp2, Ndrg3, Fam89b, Prss2, Rhod, Bag2, Nid2, Nme2, Spata25,
Slc35f2, Cdk7, Pcp4, Sdcbp2, Rint1, Chek2, Tmem271rt, Ckm, Pdia2, Actn2, Tfap2e, Wrn, Tmem98, Slc25a37, Tnfsf13, Cys1, Tmem9, Srrm2, Atp6v0d1, Ubr3, Vwa5b1, Tmem158, Dram1, Cd93, Map3k10,
Srl, Chrnb4, Naaladl1, Zar1, Mc1r, Sstr5, Rogdi, Plxna1, Slc6a11, Slc27a1, Inpp5j, Chchd10, Inf2, Col15a1, Duox2, Ppp2r5b, Alpk3, Arhgap17, Trim33, Acly, Smchd1, Kif5c, Tnnc1, Naaa, Ubl4b,
Calhm3, Ctsd, Dcaf12l2, Rfx3, Rhoa, Ecel1, Arhgef19, Bpifb6, Mycbp2, C1qc, Or10ad1, Hcn4, Lin7b, Aktip, Rock1, Pkn1, Lax1, Cirbp, Tmx1, Tmt1b, Ppif, Noxo1, Lingo1, Cmc4, Alpl,
Myh11, Tm7sf2, Spns3, Grip2, Sec24d, Kcnh8, Zbtb34, Samd5, Nppc, Ncln, Slc18b1, Cfp, Rerg, Onecut1, Dcaf5, Myo18b, Padi2, Klf15, Mrc2, Gsdma, Men1, Slc46a2, Lhfpl3, Ncf1, Mia3,
Zfp280c, Ctsz, Slc25a15, Mmachc, Gpr31, Poll, Npat, Add1, Anxa6, Mbd6, Ube2d1, Mogat2, Tmem250, Slc1a1, Gc, Prune2, Nme6, Tubgcp6, Bnip3, Stxbp5, Npc1, Plaa, Lime1, Slc39a7, Klk6,
Stau1, Rhot2, Aoc1, Satb1, Thsd7a, Cemip2, Apbb2, Aph1b, Ptafr, Exoc8, Vars2, Calhm6, Rell1, Cux2, Tbrg1, Matn4, LILRB5, Maz, Hnf1a, Alkbh1, Alk, Rela, Oas1b, KRTAP4-12, Ltc4s,
Rflnb, Coq2, Gal3st3, Fcho2, Tnfaip3, Pikfyve, Slc5a6, Myo18a, Spint4, Ip6k3, Wnt2b, Draxin, Xpo4, Rpap3, Cenpb, Nbeal1, Cav2, Ubtd1, Pcdh10, Bax, Pde4d, Glipr1, Tfam, Gpatch8, Pus1,
Polk, Taf7l, C1ql1, Spock2, Reep4, Rpl22, Boll, Ccar2, Timm8b, Gas6, Slc61a1, Sphk2, Tnfrsf11b, Tarbp1, Tjp1, Cdadc1, Nfib, Mcfd2, Tcf24, Krtap3-3, Soat2, Sox14, Nlgn2, Adcy8, Zyx,
Slc35d3, Prex1, Surf4, CMTM2, Tmem102, Tmcc1, Sh2d7, Kmt2c, Angpt2, Fam234a, Kif23, Krtap16-1, DYNLT1, Hars1, Ccl19, Cers1, Cd209a, Cpsf4l, Glyat, Acsl4, Trim67, Adgrf3, Dner, Ncoa4, ALPP,
Tnnc2, Dpp7, Cox18, Rnase12, Aurkaip1, Tle6, Frat1, Tmprss4, Trf, Cdca4, Tmem121, TAAR8, Psmc5, Ntsr1, Pcdh20, Tlr2, Evc2, Dmtf1, Cd2ap, Pde11a, Mxd3, Tmem125, Hhat, Nrep, Nup188,
Rtl5, Ints8, Stim1, Gpr26, Mms19, Smox, Dlk2, Tubgcp2, Nphp4, Cyrib, Bex4, Tmem43, Sardh, Phgdh, Gabrg3, Ndufa3, Pdzd2, Nt5c, Krt71, Fem1c, Cyp11a1, Grik5, Lgals3, Ache, Fst,
Tspo, Zdhhc24, Purg, Dsc3, Etnppl, Amfr, Smyd3, Pcsk1n, Knstrn, Micall1, Kcnmb3, Ppp1r9b, Apip, Alkbh7, Mad2l2, Lrrc8c, Fbxo3, Cnot12, Cxcl10, Sbf1, Bcl2a1a, Rhou, Lcn2, Eml5, Vav2,
CES3, Zfp523, Dido1, Lmnb1, Sytl4, B4galnt4, Gprin3, Sgsh, Ajap1, Rft1, Iffo1, Sox10, Ptch1, Grm4, Rnf26, Orm2, Fut9, Klhl22, Oxct2a, Cabp1, S100g, Gna14, Trim63, Rdx, Stab1, Lama5,
Eif3a, St8sia1, Otud3, Pafah1b1, Rfesd, Acaa1a, Cdipt, Tmem121b, Cpne2, Ripk2, Scgb3a1, Flvcr1, Siah2, Pwp2, Emc3, Plekha2, Bmp7, Lrig2, Padi4, Enkd1, Rps6ka4, Kcnj4, Ica1, Tgif2, Fasn,
Serpinf2, Slc2a7, S100b, Tmem200b, B3galt4, Cfap20dc, Cebpe, Gpr83, Nudt19, Gbp2, Pou2af3, Sdccag8, Dcaf12, Ldlrad2, Klhl10, Daam2, Irgm1, Pbld1, Nos1ap, Smim29, P2rx5, Mthfd2, Creld1, Neurog1, Mark4,
Adamtsl1, Smarcd3, Zfp128, Arv1, Nalcn, Mettl25, Slx4, Trp53i11, Arhgdig, Mrps26, Col6a1, Phactr2, Zfp319, Slc23a3, Tctn3, Mrpl41, Aipl1, Necab3, LOC107987479, Psmc2, Nfkb1, Csta1, Thpo, Gyg1, Metap1,
Sectm1b, Adam18, Sack1f, Tmem117, Arfgef1, Mcm8, Prss38, Qrich2, Marveld1, Myl12b, Crb3, Sema4c, Pdzrn3, POC1B-GALNT4, Zfp628, Igf2r, Tstd2, Nptxr, Cxadr, Mtfp1, Bpnt2, Krtap4-1, Osbp2, Smap2, Penk,
Crh, Nelfb, Gpr68, Nipal4, Bik, Rbm24, Pimreg, Slamf8, Il22, Zfp354c, Nmrk2, Eif3i, Ubac1, Rdh10, Dcaf10, Gnptab, Ndor1, Crtac1, Ppp3r2, Gpr37l1, Lta, Chst2, Mybphl, Krt72, Musk,
Pfn3, Cgnl1, Eif4e3, Phlda3, Mxd1, Prob1, Duoxa2, Anxa4, Sertm1, OR14C36, Rdh8, Cox4i2, Cx3cl1, Hrc, Lmbr1, Got1l1, Cela3a, Sdhd, Sema3g, Ext2, Nudt12, Rnf7, Exoc3l2, Slc35f3, Ccl8,
Srd5a1, Klf16, Serpini1, Pkp1, Ptges, Acbd4, Adra1d, Mb21d2, Flcn, Stk32a, CYP3A5, Itpr2, Calcr, Lipg, Kit, Smim35, ADH6, Slc1a2, Ccnq, Ptger1, Pgp, Cep78, Mamdc2, Tgfa, Selenbp1,
Fam20a, Ube2n, Erich1, Zfp451, Fbxl19, Cdh24, Ptp4a3, Rbpjl, Ncapg, Ugt1a7c, Ppfia1, CYP4F8, SLFN12L, Obp2b, Gpnmb, Krtap1-4, Egf, SGO2, Stil, Sgsm2, Wiz, Fzd9, SERPINA3, Tbc1d15, H2bc4,
Napb, Cfap161, Nifk, Kcnmb4, Trim36, Spc25, Med12l, Hamp, Zfp575, Cdpf1, Cdh11, Prss21, Cass4, Rilpl2, Npw, Snrnp25, Cggbp1, Sltm, Mcub, Krtap5-2, Gtf3c3, Ccdc85a, Cdkn2d, Artn, Tatdn1,
Asah2, Kctd11, Sec22c, Or2w3, Lynx1, Rmp64, Adss1, Htra3, S100a14, Plpp6, Npbwr1, Itgb5, Pex14, Grk3, C1galt1, Nfkb2, Get4, Irx2, OR2AK2, Kcnc4, Qrfpr, Tex19.1, P2rx6, Pcsk2, Vpreb1a,
TCL1B, Emx2, Stard8, Fam3c, Tnfrsf13b, CES2, Notum, Lrig1, Foxs1, Tm7sf3, Or5an1, Traf3ip3, Diaph1, Dpep3, Pyroxd2, Sycp3, Tmem25, Aplp2, Cacna2d1, Bcan, Garem2, Ptpmt1, Tecr, SLFN11, Kank2,
Msx1, Slc13a2, Galnt18, Erp44, Rab17, Clcn3, Drd1, Reps1, Dpep2, Dntt, SLC52A1, Hacd4, Ptpn7, Jkamp, Pot1a, Spc24, Mpz, Krtap3-1, Grsf1, Moap1, Arrdc2, Opa3, Nudt22, Paxx, Htr5a,
Prima1, Lbx1, Pdha1, Ankrd55, Sh2d3c, Zdhhc16, Iqsec1, Acd, Hgh1, Cul7, Timp4, Tmem72, Calhm1, Trpa1, Gpr101, Magea10, Ffar1, Cd200r1, Ski, Tmem200c, Fut1, Stum, Otud1, Pcsk5, Gdf6,
SERPINB1, Grk2, Pitpnm1, Neu2, Slc25a29, Atp1a2, Elavl2, Angpt4, Gprin1, Itln1, Tmem160, Mlycd, Dctn1, Zfyve9, Celsr1, Garem1, Bicra, Or8k3, Sapcd1, Card19, Lima1, Prmt6, Sytl1, Ppbp, Nsd1,
Ldhd, Zbtb46, Kcnk12, Cyp24a1, SLC60A2, Tspyl5, Plbd2, Gpihbp1, Cyb5r2, ZNF23, Rnaseh1, Svip, Rab28, Fndc4, Pkp3, Gbp5, Commd2, Asdurf, Sema7a, Fgg, RBMY1D, Tardbp, Esco1, Calb2, Pik3r3,
Six5, Nphs2, Plscr1, Med21, Ccnjl, Plekhh3, Nudcd1, Slc22a16, Abcb10, Or2ag2, Gimap5, Slc30a2, Mymx, Hephl1, Slc6a20b, Hes6, Slc25a32, Tac4, Ranbp9, Slc9a7, Ssh1, Uba5, Thumpd1, CALML5, Kcng4,
Fbxl22, Gabarapl1, Pfdn6, Kctd4, Obscn, Dpy19l2, Pde8b, Slc40a1, Fabp3, Agtrap, Pcyox1l, Fryl, Tuba4a, Ebf3, Or5b3, Atp2a1, Zfp800, Stxbp1, Lhx2, Or10g3, Nfilz, Chia1, Gpr142, Lgr6, KRTAP10-11,
Sstr2, Cacna2d2, Gzf1, Card14, Vcpkmt, Utp25, Cygb, Map4k2, Ift70b, Ucn, Potefam1, Kcnk7, Fam110d, Dnase1l3, RSPH3, Gmnn, Drc10, Ttc12, Ndufs5, Nagk, Gp1bb, Raver2, Trappc14, Trank1, Tbcc,
Lrrn2, Unc5d, Hectd1, Aff4, H2bc13, Cyth2, Cct2, Orc6, Abhd14a, Ube2b, Prkdc, Htra4, Egln1, Tgm1, Klf10, Rasgef1b, Epx, Cartpt, Myo5a, Capn12, S1pr3, Fscb, Tnks2, Kdm6a, Wnt10a,
Uba6, Cox5b, Pde6h, Pde3b, Tpi1, Ptpru, Arhgap18, Anapc1, Clic5, Prl, Ncbp2, Tnip2, Adamtsl2, Slc22a23, Akr1b10, Mrps14, Plpp3, Tatdn2, Socs4, Jade3, Cacna1e, Itih6, Maob, Trmu, Smpd1,
Parm1, Mog, Wasl, Rap1gds1, Ccdc124, Tff2, Ado, Glyctk, Rfxap, Dguok, Zdhhc15, Pitx3, Cnksr3, Adgrv1, Lrrc38, Shisa4, Ankrd10, Mnmip1, Ano5, Apol7a, Corin, Mad2l1bp, Drc2, Cep135, Arrdc4,
Acadm, Cenph, Ftsj3, Xkr5, Eif1ax, Il10ra, Mcidas, Slc22a3, Ahdc1, Khnyn, Nop2, Csk, Trim26, Mri1, Sec22a, Nxn, Rdh16, Dyrk1b, Lypd8, Slc38a8, Nod2, Jund, Nacc1, Bglap, Gpr12,
Dnm1l, Zbtb8os, Polg2, Ltb4r2, Grb2, Tmem141, Fbxw20, Pcdhb16, Ssr1, Wdr5, Tmem210, Tmed3, SERHL2, Ppp2ca, Arglu1, Cldn9, Hdac10, Nhlrc4, Ndufab1, Atp1a4, Hs3st3b1, Slc9a8, Ssmem1, Gnpda1, P4ha1,
Gls2, Ctsa, Ch25h, Tmem131l, Pdzk1, Spcs3, Slc7a8, Jak3, Zfpm1, Pip5k1b, Clasp1, Gbx1, Senp2, Sbno1, OR10H2, Caskin2, Ank1, Rskr, Arhgap8, Adrm1, Mta1, CCL21, Dip2a, Acp5, Opn3,
Slc38a1, Napsa, Dennd4b, Dcp2, Cdk13, Ccdc190, Mpig6b, Gdnf, Zbtb45, Sec13, OR4X2, Gtpbp6, Plin1, Rab35, Ubl5, Klrb1, Sumo2, Ear3, Unc13c, R3hcc1, Myom3, SUPT20HL2, Psat1, Zfta, Nmu,
Gmds, Gdf10, Srgap2, Tmem198, Ptgir, Dpcd, Rhbdl2, Itga3, Vill, Sertad3, Tbc1d2b, Fbxo8, Cdh15, KRTAP4-3, Hrnr, Fbxo39, Fmnl3, Usp25, Ell, Nostrin, Xkr6, Tubb2a, Panx2, Nkd1, Crybb3,
Pth1r, Mob1a, Chchd3, Gzmb, Lin28a, Ccdc92b, Nubp2, Pglyrp4, Fermt1, Togaram1, Rsph6a, Fbxw5, Ncor2, Tmem51, Zdhhc12, Acadl, ZNF233, Ajuba, Lcmt1, Samtor, Bcl7b, Fgf21, Gas2, Mcl1, Gjb5,
Ninl, Msgn1, Mast3, Ddx47, Pcgf1, Aldh1l1, Adcy6, CYP21A2, Zfp335, Myo7a, Prom2, Mt3, Tbk1, Wfdc1, Slc68a1, Knop1, SPATA31F1, Gfra4, Mtus1, Acsbg2, Ca5a, Yars1, PRR23B, Rhov, Fgd6,
Mycl, Chac1, Fbxo22, Zfp423, Dnaaf11, Mospd1, Nr5a1, Vtcn1, Lyset, Man1c1, ZNF475, Isg20, OR2T5, Cnpy3, Gpr25, Rspo2, Nherf2, Gpr137c, Ptgds, Ttc21b, Rassf7, Igf2bp3, Cnga4, Helz2, Man2b2,
Pgls, Ntn3, Iqgap2, Wee2, Slc27a3, Eny2, Ddb1, Dag1, Sap18, Lamc2, Dynll1, Dgat2, Eya2, Stoml3, Fbxo33, Fam110a, Cog1, Mfng, Gldc, Cops3, Msi1, Htr7, Rab11fip1, Invs, Kcnq5,
Bin1, Wdfy2, Gcn1, Prkd2, Apoe, Cdk9, MS4A6A, Dyrk1a, Sh3glb1, Mpp7, Tmem42, Sv2b, Rgs9bp, Rnd2, STEAP1B, Gpr4, Sstr3, Traf3, Pdia3, Fbp1, Slc39a13, Cyp2s1, Smarce1, Sipa1, SSX4B,
Btn1a1, Susd2, Zfp740, Pkd1, Mpp3, OR8S1, Ube2v1, Klhl32, Gpr62, Hacd1, Ldaf1, Ormdl1, Sbsn, Ces1g, Kcnk16, Rarres1, Plpp1, Hcrtr1, Pggt1b, Ano6, Mesp1, Ipo8, Rnpep, Espn, Tfap2c,
Cldn4, Dmpk, Ptp4a1, Gcat, Ttc13, Glis2, Lsm11, Sfr1, Trmt10c, Cnnm2, Ugt8a, Kcnk6, HLA-DMB, Rd3, Tesc, Myrf, Ddx56, Mkrn2os, Prr30, Rpusd1, Mtif3, Fhdc1, Nnt, Ptgfr, Slc9a3,
Dnajc1, Jazf1, Rbbp4, Sh3d19, Pnpla6, Srpx, Serpinb9, Wfdc8, Wnt4, Rassf3, Fez2, Plxnb2, Gpcpd1, Rmnd5a, Gpr135, Grin2b, Or4c15, Gjc2, Plxna3, Acad10, Gatd3a, Ing3, Dleu7, Gdf15, Dagla,
Pelo, Sycp2, Dmac1, Trim11, Nab1, Kif27, Sun1, Oxr1, Efs, Ltbr, Svs3a, Kiss1r, Magi2, Zcchc12, Cdhr1, Snx27, Unc93a, Efcab3, ZNF780A, Ttl, Ptpn20, Zfp526, CHRFAM7A, Cul4a, Brip1,
UTP14C, Nfatc1, Cspg4, Egfl8, Oxtr, CLCA4, Taf9, Emilin1, Myf6, Slc2a6, Hpd, Mcrip2, Il10, Peli3, Higd1c, Timp3, Anks6, Klhl24, Ndufb9, Ripk3, Hspd1, Lfng, Ppp1r3d, Bcl2l11, Rrp1b,
Tead1, Rcan2, ZNF724, Kdsr, Stk32b, Arhgap44, Arl6ip1, Nexn, Slc46a3, Cxcr2, Slirp, Xkr8, Ripply1, OR5H15, Zbtb5, Ubl4a, FAM209B, Il1rapl2, Tinagl1, Fam91a1, Epn3, OR4A16, Mab21l4, Or6b3, Gbp6,
ZNF429, Uhrf1, Soat1, Faim, Smc1b, Adcy9, Trpt1, Unc13d, Stkld1, Zcchc14, Pcif1, Bpnt1, Pkmyt1, Arhgap26, Plekhh2, Clec14a, Khk, Ptges3l, RNASET2, Rbbp7, Vamp5, Wdr20, Psph, Fbxo10, Fam50b,
Dcaf6, Map6, Tepsin, Oosp1, Trip6, Tlr3, Ethe1, Sh3tc1, Henmt1, Ldlr, Ankrd23, Ncor1, Tmem132c, Armh1, Rabgap1l, Slc25a39, Siglec1, Tmprss6, Ttyh3, Hpcal1, Sgms1, Arhgap11a, Ssh2, Sync, Rusf1,
Pitx1, Dclk3, Prlh, Taf3, Fbxl20, Gab3, Vwa7, Ppcs, Celf5, Nln, Galk1, Nodal, Tob2, Cd79b, Kifc1, ISOC2, Sh3bp5, Smim32, Rps6kl1, Abce1, Rnf169, Afg1l, Pard6a, L3mbtl4, Hmg20b,
Gsg1l, Hlf, Gstp1, Mcf2, Ak1, Degs2, Ephb1, Ier5l, Lims2, Sowahb, Wdr64, Slc44a5, Vsx1, Lrp12, Fbrsl1, Fnip2, Irx4, Mfap4, Gfer, Doc2a, Entpd1, CYP4F2, Zfp385a, Mmp28, Wapl,
Prr5l, Btbd17, Bpifa1, Fgfr3, Stk10, Slc60a1, Tsc22d4, Sh2d4a, Spaca1, Ro60, TNFRSF10D, Ywhaz, Pirt, Acad11, Ak8, Fbn1, Slc26a11, Rnf217, Dcaf13, Src, Tirap, Cc2d1b, Cwc22, Usp47, Proc,
Dock1, Mrgpre, Ptgis, Limd1, Nrg4, Dok3, Foxp3, Nol9, Syt10, Serpine3, Cbr1, Nfam1, Taf8, Spam1, Arhgef1, Stk4, Fa2h, Cinp, Rhebl1, Aqp11, Aifm2, Srms, Asic2, Mvb12b, Scai,
Foxe3, Lrtm1, Rcan1, Heca, Cacnb1, Mrps27, Trim32, Kyat1, Gapdhs, Cd22, Ptprm, Erln, Lingo4, Nit2, Adrb2, Grik1, Ctsb, Enthd1, Ednra, Tacr1, Sox8, Ccdc85c, Rnf213, Them6, Cdcp1,
Ncdn, Lpar2, Scrn1, Asb16, Kcnt1, Sarm1, Pfdn4, Bpifa3, Acbd3, L3hypdh, Trp53rkb, Cpne3, Nod1, Adamts14, FAM9B, Uxt, PWWP4, Or4d10, Ccdc13, Gmpr, Selenon, Fam217b, Kcnma1, H1f4, Myo1e,
Sptlc2, Ppp1r3f, Tmem229a, Clpsl2, Fam222a, Abcb6, ZNF274, Entrep2, Comtd1, Ccne1, Ankrd61, Fgfbp3, Dipk2a, Rbm34, Slc25a10, Pld2, Inhbb, Gsc2, Ppm1n, Porcn, Snx29, Adh7, Clca2, Dhrs9, Amer1,
Jag2, Panx1, Cimap1c, H1f10, Cdk1, Mybpc3, Flywch2, ZNF292, Mcu, Ciao1, Flrt1, Tagln3, Atp5f1d, Sema4f, Lonrf2, Glis1, Tmem65, Tekt5, Fam20b, Atg3, Arfip1, Snx9, Mnx1, Csrp2, Arid5b,
Ube2z, Cyp4f18, Slc5a10, Ccdc40, Btc, Garin4, Napepld, Stat5b, Sidt1, Cnot8, Eif4a3, Aig1, Sez6l, Rbm38, Whrn, Mrps24, Krt17, Gpr151, Sprtn, Slc24a3, Col11a2, Magohb, Or10a3, Timp2, Actc1, Hspb2,
Smarcd1, Hspe1, Cimip2a, Gabra4, Hdac11, Med14, Cyp51, Ifit1bl2, Pnma8b, Dnajb1, Clvs2, Plcxd1, Ly6g6f, Sack1c, Angptl2, Smurf1, Prdx5, Smarca4, Flt3l, Ankrd13d, Cntrob, Klhdc9, Slc25a23, Ctnna1, Rorc,
Ackr1, Ppp1r14a, Pou5f1, Zfyve28, Tmem70, Dnaaf3, Ace, Tmem231, Myo15b, Cks2, Map3k8, Sgcd, Dlc1, Obsl1, Vstm2l, Amhr2, Phf19, SMIM10L2B, Trim15, Sh3kbp1, OR8H3, Gpatch2l, Pnma3, Mark3, Slc35e3,
Kpna2, Hcar1, Cldn18, Slc2a8, Garin1b, Trex1, BUB1B-PAK6, Spo11, Calcoco2, Fam98c, Dlg5, Aqp6, Flnb, Ubtd2, Uap1l1, Ptprcap, Xylt2, Gabrd, Clstn1, Ccdc89, SERPINA1, Catsper2, Areg, Cd160, Dnajc2,
C4a, Rgs11, Wnt3, P4htm, H1f5, Aplnr, Prickle1, Lmod1, Lsmem1, Hsp90aa1, Celsr3, Prpf4b, Ppl, Clcnka, Trim8, Echdc3, Hdgfl1, Lrrc14b, Slc35h1, Pnpla5, Pemt, Metap2, Ffar3, Pak1ip1, Sh2d1b1,
2900026A02Rik, Dipk1a, Xkr4, Ap3b1, Lcn10, Atm, Pspc1, Morc1, Rgma, Uevld, Mrpl14, Slbp, Trim58, Myo15a, Hsd3b1, Pxk, Arfip2, Usp15, Frmpd1, Emb, Col6a3, Lama1, Gpr180, Fgf11, Sgk3,
Saxo1, Hid1, Slc39a4, Dusp12, Gpr146, VN1R4, Bco1, Ndufaf8, Kxd1, Get3, Gpha2, Dhx34, Dnaja4, Ccdc185, Rbm3, Rundc3b, Tcta, Prnp, Aqp9, Ophn1, Fancf, Armc2, Sct, Rtl8c, Tdrd3,
CTAG1B, Tmem164, Casp9, Lcmt2, Sdsl, Xxylt1, Elmo1, Fscn2, Shisa6, Dolk, Fam120a, Cdh22, Eif5, Pard6b, Clstn3, Antxrl, Fscn1, Cpeb2, Mrpl30, Smarcd2, Pigq, Rap1gap2, Nkain1, Ifi211, Idh2,
Nrbf2, Bex2, DEFB121, Nup54, Tbata, Yaf2, Nhsl1, Pfn2, Mindy4, Rufy4, Ret, Gpc1, Pyy, Prkca, Kcnk4, Rgcc, Kcne1, Ppp2r5e, Klhl18, Entpd4, Fam180a, Mcrs1, Mtf2, G0s2, Mafg,
Stk33, Man2a2, Tox3, Atg16l2, Prss22, Taf4, Serpinf1, Nat8, Fgf13, Arhgap9, SPIN2B, Sec14l3, Gemin7, Zfp654, Vrk3, Prcc, Entrep3, ZNF395, Rbms1, Rnf19a, Brwd1, Tmem278, Coxfa4l2, Mmp11, Rabl2,
Efnb3, Ppp1r3e, Tmem203, Cxcl3, Usp28, Trim23, Mall, Nanp, Kif21a, Or8b12, Krt16, SLC22A9, Vps35, Sav1, Disp3, Midn, Fbxl14, Ccdc92, Rem2, Nrcam, Epha1, Gstm1, Pabpc1l2b, Krt34, Blvrb,
Cpox, Spag6, Tle7, Or6c6, Serpina9, Mrgprx1, Trim68, Pdha2, Krt79, Krtap29-1, Raet1e, Atp2b1, Clec2d, Kcna5, DEFB4B, Rbm41, Cdh17, Defa6, Ago4, Ust, Klk1, Fbrs, KRTAP13-3, Cntnap4, Scand1,
Tas1r1, Nhlrc1, Eppin, Klf14, Phc2, Slc25a17, Rab27a, Mboat1, Slc22a13, Ccnt2, Znrf4, Zfp786, FAM90A19, Cbx4, Twsg1, Spns1, Cdkl1, Ryr1, Ccdc137, Tex261, Lman1l, Map3k4, Kbtbd12, Ppp3ca, S1pr4,
Nanos1, Agbl1, Igfbp7, Notch1, Cox4i1, Hikeshi, Taf1d, Ehmt1, Lman2l, Bhlha9, Neurl2, Tmt1a, Foxn4, Rpl18a, Muc20, Fam110c, Lrpprc, Trim35, VN1R5, Arhgap39, Septin11, Camkk1, PRAMEF7, Ap1s1, Il6ra,
Cdc5l, Tsr1, Hspa1b, Ube4a, Ang, Vsig2, Lrtm2, Slc47a1, Zbtb12, Bbs12, Cdc42ep3, Rabac1, Gjd3, Xrcc1, Pierce1, Nlrp4e, Cisd1, Mplkip, Herpud2, Adamts16, Tekt4, Lmtk2, Tex10, Spred1, Tmod2,
Tiam2, Hsd3b7, Ccdc180, H2ab2, Zc3h3, Mageb6-ps, Rsf1, Sc5d, Rfx2, Nlrp3, Crybb2, Rasgef1c, Snrnp40, Rnf145, Rhpn2, Ggt5, Pxdc1, Spop, Dand5, Ankrd33b, Nkpd1, Optn, Zbp1, CYP4F12, Thrsp,
Wdr13, Thoc3, Nudt16, Clptm1, Tgm2, Sirpb1a, Axl, Fkbp2, Erbb4, Gprin2, Nt5c3b, MIURF, Fpgs, Trp73, Mcat, Atp2b4, Dis3l, Fzd1, Nrg2, Eno1, LY6S, Acaca, Vit, Scaf1, Pxdn,
Fnta, Ldb3, Gpr88, Slc23a1, Ccdc88c, Nol6, Lamc3, Shroom3, Chchd4, Adamtsl3, Ncbp2as2, Fbxw4, Usp38, Kcne3, F2rl1, Nhej1, Acot1, Tra2b, Fam177a, Rplp2, Sgtb, Rnf167, Acads, Snai3, Scaper,
Polr2b, Arvcf, Meaf6, Camk1g, CYP2A7, Rnf166, Mink1, Dnajc13, Grk1, Slc6a1, Camk2n2, Wdr62, Sdhc, Tex35, Rasl11b, Hpdl, Scel, Gstt4, Fdps, Slc10a4, Hspa4l, Tdrd6, Cntnap1, Ribc2, Gxylt2,
ZNF213, Aspdh, Cct4, Fahd2a, Tmem179b, Synm, Cep44, Cfap92, Slc16a3, C1qtnf5, Hectd4, Prlhr, Syngr2, Rab11fip5, Tmem240, Arhgef39, R3hdm2, Tmem185b, Lonrf3, Plxdc1, Cimap1b, Pdhx, Peds1, Pdzd8, Tspan32,
CCL23, Mllt11, Snx19, Acp4, Kctd12, Pcdhb5, Rab44, Irf2bp2, Arhgap12, Fbll1, ZNF845, Tmem132a, Ipo4, Tmem175, Slc1a3, Rnase1, Vsig10l, Rsph1, Ocstamp, Tmem45a, Foxp1, Eef1a2

Gene list: ZIC1::ZIC2
